GOBP_DENDRITIC_SPINE_MORPHOGENESIS
Mus musculus, MSigDB 2026.2.Mm, GO biological process

dendritic spine morphogenesis

Exact source: GO:0060997

Members (87):
- Abi2 (abl interactor 2)
- Abi3 (ABI family member 3)
- Abi3bp (ABI family member 3 binding protein)
- Actr2 (actin related protein 2)
- Actr3 (ARP3 actin-related protein 3)
- Adam10 (a disintegrin and metallopeptidase domain 10)
- Afdn (afadin, adherens junction formation factor)
- Arc (activity regulated cytoskeletal-associated protein)
- Arhgap32 (Rho GTPase activating protein 32)
- Arhgap33 (Rho GTPase activating protein 33)
- Arhgap44 (Rho GTPase activating protein 44)
- Baiap2 (brain-specific angiogenesis inhibitor 1-associated protein 2)
- Bhlhb9 (basic helix-loop-helix domain containing, class B9)
- Camk2b (calcium/calmodulin-dependent protein kinase II, beta)
- Caprin1 (cell cycle associated protein 1)
- Caprin2 (caprin family member 2)
- Cask (calcium/calmodulin dependent serine protein kinase)
- Cdc42 (cell division cycle 42)
- Cdk5 (cyclin dependent kinase 5)
- Cdk5r1 (cyclin dependent kinase 5, regulatory subunit 1)
- Cfl1 (cofilin 1, non-muscle)
- Ctnnd2 (catenin delta 2)
- Cttn (cortactin)
- Cux2 (cut-like homeobox 2)
- Dbn1 (drebrin 1)
- Dhx36 (DEAH-box helicase 36)
- Dip2a (disco interacting protein 2 homolog A)
- Dlg4 (discs large MAGUK scaffold protein 4)
- Dnm1l (dynamin 1-like)
- Dnm3 (dynamin 3)
- Dock10 (dedicator of cytokinesis 10)
- Dock4 (dedicator of cytokinesis 4)
- Dtnbp1 (dystrobrevin binding protein 1)
- Dvl1 (dishevelled segment polarity protein 1)
- Eef2k (eukaryotic elongation factor-2 kinase)
- Efna1 (ephrin A1)
- Elmo2 (engulfment and cell motility 2)
- Epha4 (Eph receptor A4)
- Epha5 (Eph receptor A5)
- Ephb1 (Eph receptor B1)
- Ephb2 (Eph receptor B2)
- Ephb3 (Eph receptor B3)
- Grm5 (glutamate receptor, metabotropic 5)
- Hdac6 (histone deacetylase 6)
- Il1rapl1 (interleukin 1 receptor accessory protein-like 1)
- Ints6 (integrator complex subunit 6)
- Itpka (inositol 1,4,5-trisphosphate 3-kinase A)
- Kalrn (kalirin, RhoGEF kinase)
- Kif1a (kinesin family member 1A)
- Lrp8 (low density lipoprotein receptor-related protein 8, apolipoprotein e receptor)
- Lrrk2 (leucine-rich repeat kinase 2)
- Lzts3 (leucine zipper, putative tumor suppressor family member 3)
- Mapre3 (microtubule-associated protein, RP/EB family, member 3)
- Marcks (myristoylated alanine rich protein kinase C substrate)
- Mfn1 (mitofusin 1)
- Mfn2 (mitofusin 2)
- Myo5b (myosin VB)
- Ngef (neuronal guanine nucleotide exchange factor)
- Nlgn1 (neuroligin 1)
- Nlgn3 (neuroligin 3)
- Opa1 (OPA1, mitochondrial dynamin like GTPase)
- Pafah1b1 (platelet-activating factor acetylhydrolase, isoform 1b, subunit 1)
- Pak3 (p21 (RAC1) activated kinase 3)
- Pdlim5 (PDZ and LIM domain 5)
- Ppfia2 (protein tyrosine phosphatase, receptor type, f polypeptide (PTPRF), interacting protein (liprin), alpha 2)
- Ppp1r9a (protein phosphatase 1, regulatory subunit 9A)
- Prmt3 (protein arginine N-methyltransferase 3)
- Pten (phosphatase and tensin homolog)
- Ptprd (protein tyrosine phosphatase receptor type D)
- Reln (reelin)
- Septin7 (septin 7)
- Shank1 (SH3 and multiple ankyrin repeat domains 1)
- Shank3 (SH3 and multiple ankyrin repeat domains 3)
- Sipa1l1 (signal-induced proliferation-associated 1 like 1)
- Slc30a1 (solute carrier family 30 (zinc transporter), member 1)
- Smad3 (SMAD family member 3)
- Srcin1 (SRC kinase signaling inhibitor 1)
- Stau2 (staufen double-stranded RNA binding protein 2)
- Tanc2 (tetratricopeptide repeat, ankyrin repeat and coiled-coil containing 2)
- Tiam1 (T cell lymphoma invasion and metastasis 1)
- Ube3a (ubiquitin protein ligase E3A)
- Wasl (WASP like actin nucleation promoting factor)
- Wnt7a (WNT family member 7A)
- Xlr3b (X-linked lymphocyte-regulated 3B)
- Xlr4b (X-linked lymphocyte-regulated 4B)
- Zdhhc15 (zinc finger, DHHC domain containing 15)
- Zfp365 (zinc finger protein 365)
